Transcription factor: Gata3 (GATA binding protein 3) (part 3 of 4)
Species: Mus musculus
Database: UniBind robust binding sites
Method: ChIP-seq peaks with a well-placed motif match, within 1000 bases of a transcription start site; from most of the collection's experiments

Genes with a site, most supported first, continued:
Clrn2 Slit2 Anapc4 Stim2 Pcdh7 4932441J04Rik Smim14 Gm43552 ENSMUSG00000107195 Rbm47 Nfxl1 Txk Spata18 Pdgfra Ppat Paics Polr2b Noa1 Cxcl3 Ereg Gm19610 Rchy1 Thap6 Cdkl2 Sdad1
Cxcl10 Prdm8 Vamp9 Plac8 Gm43510 Gpat3 ENSMUSG00000087611 Nudt9 Abcg3 Gbp9 ENSMUSG00000105826 Zfp326 Cdc7 Rpl5 Dr1 Gm42518 Atp5me ENSMUSG00000118523 Ssh1 Svop Ung Pop5 ENSMUSG00000090728 Gm13838 ENSMUSG00000093041
Plbd2 Ddx54 Rita1 Rph3a Hectd4 ENSMUSG00000104872 Tctn1 Arpc3 Orai1 ENSMUSG00000106555 Gm15747 Hip1r Vps37b Ogfod2 ENSMUSG00000085433 Atp6v0a2 Ran Psph Gm42996 Gm43481 ENSMUSG00000107322 Baz1b Ccl26 Tmem120a Ssc4d
Cux1 4933404O12Rik Plod3 Znhit1 Gnb2 ENSMUSG00000090873 Epo Mospd3 ENSMUSG00000105408 ENSMUSG00000029720 Fbxo24 Lrch4 Nyap1 Cnpy4 Taf6 Mblac1 Zfp157 Sun1 Get4 Cyp2w1 Gm42424 Eif3b Lfng Foxk1 Lmtk2
Gm15708 Rnf6 Rpl21 Ubl3 ENSMUSG00000107098 Katnal1 ENSMUSG00000107271 Gm20488 Gm43150 N4bp2l2 Stard13 ENSMUSG00000107387 Asb4 Gm43961 Mdfic Cav2 Capza2 Gm42852 Lsm8 ENSMUSG00000106874 4930524B17Rik Calu Zc3hc1 Klhdc10 Cep41
Trim24 Luc7l2 Ndufb2 Gm16272 5830405F06Rik Trbv10 ENSMUSG00000102903 Gm37527 Arhgef5 Gm44731 Cntnap2 ENSMUSG00000107574 Tra2a Osbpl3 Gm6559 Hnrnpa2b1 Cbx3 Kbtbd2 ENSMUSG00000108080 Vmn1r39 Thnsl2 Krcc1 Mir8112 Immt Gm44771
Kcmf1 Tmsb10 Mrpl53 ENSMUSG00000087578 Wbp1 Nagk Timcc Snrpg Gm28720 Gm43936 Pcbp1 Copg1 Gm44430 Chst13 Ccdc174 Gm44712 Arl6ip5 Setmar Setd5 Brpf1 Gm43935 Vhl Gm43912 Mkrn2 ENSMUSG00000108204
Tmcc1 ENSMUSG00000042087 Gm43863 Zfp248 Zfp9 Gm16199 M6pr Clec4b2 C1ra Ptpn6 Cdca3 Usp5 Lag3 Mlf2 Iffo1 ENSMUSG00000101191 ENSMUSG00000107368 Rad51ap1 Ferry3 Foxm1 Rhno1 Gm8724 Gm44009 ENSMUSG00000107946 Gm44000
Dusp16 Lockd Golt1b Gm22792 ENSMUSG00000085658 Gm44086 Tm7sf3 Stk38l Klhl42 Ccdc91 ENSMUSG00000072660 Amn1 Resf1 Gm20553 Prkcg Syt5 Gm44877 Hspbp1 Ube2s Isoc2a Sbk3 U2af2 Gm45133 Gm36371 ENSMUSG00000109080
Zfp582 Zfp78 Zfp28 Zfp954 Gm44697 Zfp128 Nop53 ENSMUSG00000093249 Tmem160 Gm24708 Ceacam-ps1 Gng8 Fbxo46 Ercc2 Klc3 Zfp296 Zfp180 Zfp111 Plaur Irgq Ethe1 Zfp575 Lypd3 Megf8 Cyp2s1
Gm46015 Snrpa Actmap Eid2b Paf1 Med29 Gmfg Samd4b Sirt2 Nfkbib Actn4 Yif1b Gm44632 Zfp383 Zfp382 Sdhaf1 Zbtb32 ENSMUSG00000100029 Lsr Fam187b Gpatch1 ENSMUSG00000108332 AW146154 Gm20449 2610021A01Rik
Siglecf Zfp175 Gm44818 Gm45127 Akt1s1 Tbc1d17 Mir707 Rras Kcna7 Cyth2 Gm45444 Nomo1 Ldha Htatip2 Gm9357 Nsmce3 Snrpa1 Gm44752 ENSMUSG00000109039 4833412C05Rik Fam169b ENSMUSG00000086628 Det1 ENSMUSG00000108791 ENSMUSG00000108460
Ngrn Wdr73 Sec11a 3110040N11Rik Gm45016 Gm10160 Tm6sf1 Gm45014 Mex3b Il16 Gm44933 Gm45222 C230038L03Rik Kctd14 Ints4 Capn5 Uvrag Mogat2 Rps3 Snord15a Arrb1 Lipt2 Gm44571 ENSMUSG00000110301 Pgap2
Or52z12 Or51b6b Cavin3 Gm45667 Smpd1 Ric3 ENSMUSG00000089306 Zfp143 ENSMUSG00000073867 Rras2 Pde3b 4933406I18Rik Rps15a Syt17 Coq7 Gm45112 ENSMUSG00000108697 Katnip Gtf3c1 Gm45141 Sh2b1 Tufm Nupr1 Fimp1 ENSMUSG00000108617
Kif22 AI467606 Sephs2 Gm44729 ENSMUSG00000090460 Zfp764 Fbrs Gm21974 Vkorc1 Tial1 Gm32816 Bag3 Inpp5f Gm43580 Ate1 Lhpp ENSMUSG00000081431 Ptpre 9430038I01Rik Glrx3 Lrrc27 Stk32c Or12j3 Zfp941 Bet1l
Ric8a Ifitm2 Gm45717 Ifitm6 Phrf1 Taldo1 Syt8 Tssc4 Nap1l4 Cars1 ENSMUSG00000086828 Ppfia1 Pnpla6 Camsap3 Fcor Gm39121 ENSMUSG00000084633 Map2k7 Gm49320 Ccl25 Elavl1 Shcbp1 Rab20 ENSMUSG00000096957 Slc9d1
Dcun1d2 ENSMUSG00000107742 Letm2 ENSMUSG00000043794 ENSMUSG00000084543 Plpbp ENSMUSG00000091154 Gsr Rbpms ENSMUSG00000054247 ENSMUSG00000110116 ENSMUSG00000110321 Mtmr7 Cyp4v3 Ufsp2 Cfap96 Acsl1 Gm45479 Ing2 ENSMUSG00000074357 Dctd Fbxo8 Cep44 ENSMUSG00000109879 Gm15356
Hapln4 Armc6 Sugp2 Iqcn Ocel1 Gtpbp3 Unc13a Zfp961 Tpm4 Gm39197 ENSMUSG00000083922 Med26 Gm45406 Arhgap10 ENSMUSG00000097882 Lsm6 Hhip Smarca5 Inpp4b ENSMUSG00000090732 Il15 Ptger1 Gm45778 Dcaf15 Lyl1
Junb Fbxw9 A230103J11Rik Vps35 Orc6 Mylk3 Itfg1 Phkb Gm27168 Gm6658 Crnde Nudt21 Ogfod1 Bbs2 Mt1 Nlrc5 ENSMUSG00000097194 Psme3ip1 Rspry1 Polr2c Katnb1 Gins3 Ndrg4 Cklf Cmtm2a
Nae1 Ca7 Cbfb Tradd Fbxl8 Tmem208 Fbxl9 Gfod2 Cenpt Edc4 Nrn1l Psmb10 Cog8 Nip7 Txnl4b Dhx38 Vac14 Cog4 Sf3b3 Tmem170 Maf Gcsh Wfdc1 6430548M08Rik ENSMUSG00000098109
Rpl13 ENSMUSG00000064450 Def8 Nrp1 Mir1903 ENSMUSG00000075864 Dync2h1 Mmp10 Tmem123 Gm19324 Gm18160 Jrkl Phxr4 Gm17571 ENSMUSG00000111097 Med17 4930540M03Rik Mrpl4 Icam5 Fdx2 Gm49373 Dnm2 Spc24 Prkcsh Odad3
Elof1 ENSMUSG00000111856 Septin7 Gm48272 Vps26b ENSMUSG00000097701 Rpusd4 Sir2l1 Tbrg1 Gm24278 Gm18586 Sorl1 Pou2f3 Cbl Gm48604 Hinfp C2cd2l Mpzl3 Gm48840 Jaml Fdxacb1 Cfap68 Gm47957 Ddx10 Cul5
Gm16124 Ube2q2 Scaper Hmg20a Celf6 Gramd2a Gm20275 Gm5122 Spesp1 Smad3 Lctl Rab11a Plekho2 Pif1 Ppib Gm15563 BC050972 Gm19987 Polr2m Mns1 Gm36948 4930509E16Rik Gm37955 ENSMUSG00000102971 Gm27186
Gm16551 Gm20649 ENSMUSG00000109032 Tinag Slc17a5 ENSMUSG00000099266 Gm35548 Gm29054 Elovl4 Bckdhb Gm36278 Gm48821 A330041J22Rik Cep162 Gm47620 Morf4l1 Plscr1 Gm29397 Tfdp2 ENSMUSG00000100522 Faim Stag1 Gm38344 5830418P13Rik Uba5
Acad11 Poc1a Dusp7 Rpl29 Parp3 Rrp9 Rbm15b Gnai2 Gm20661 Dag1 Ccdc51 Tma7 Nme6 ENSMUSG00000070282 Map4 Als2cl Bcl2a1c ENSMUSG00000087925 Cmtm6 Rbms3 Gm17396 Ctdspl Gm2415 Slc22a13b Cx3cr1
ENSMUSG00000111792 Gm47068 1700048O20Rik Gm49343 Gm26797 Zfp445 Fyco1 Ppp2r3d Plp2 Ftsj1 H2ap Sh2d1a Zdhhc9 Utp14a Mospd1 Snord61 Fgf13 Atp11c Haus7 Idh3g Ssr4 F8 Fundc2 Gk Msn
Yipf6 Il2rg ENSMUSG00000092463 ENSMUSG00000084142 Atrx Taf9b Brwd3 Gm14936 Pcdh19 Timm8a1 Morf4l2 Amot Tsr2 Ribc1 Smc1a Arhgap6 Sox17 ENSMUSG00000098104 Atp6v1h Rgs20 Npbwr1 ENSMUSG00000103355 Gm19026 Gm37225 ENSMUSG00000097797
Gm6161 Sgk3 ENSMUSG00000083422 Gm37509 Rpl7 Rdh10 Ube2w Eloc D030040B21Rik Gm4849 Gm7094 ENSMUSG00000099343 Mir30a Gm37151 ENSMUSG00000101223 Cnnm4 ENSMUSG00000077939 Zap70 ENSMUSG00000103159 Tmem131 Inpp4a ENSMUSG00000102231 Eif5b Txndc9 Gm5099
Lonrf2 Nms Cnot11 ENSMUSG00000097083 Rfx8 ENSMUSG00000102676 Pou3f3 ENSMUSG00000060424 Gm20646 Mrps9 ENSMUSG00000099576 Gm38228 Lrtm3 Gm8304 Gm37393 Myo1b Stat4 Nemp2 Hibch Akap19 1700019A02Rik Gm37370 Boll Btf3-ps17 Gm36986
Gm8581 Spats2l Aox1 Gm24548 Stradb Trak2 Mpp4 Bmpr2 Cd28 ENSMUSG00000085965 Gm37198 ENSMUSG00000080785 ENSMUSG00000089546 Eef1b2 Ndufs1 Klf7 Gm28981 Ccnyl1 2810408I11Rik Fzd5 Pth2r Gm28497 Atic Smarcal1 Rpl37a
Cxcr2 Gm37931 Rnf25 Stk36 Wnt6 Cdk5r2 Fev Gm37744 Zfand2b Abcb6 Dnajb2 Gm28294 Stk11ip Gm26263 Mogat1 ENSMUSG00000090486 Acsl3 Utp14b Gm38062 Gm28942 Agfg1 ENSMUSG00000093782 Sp110 Gm16094 Itm2c
Gm28884 Nucleolin ENSMUSG00000073627 Cops7b Chrnd Eif4e2 Scarna6 Dgkd Usp40 Ugt1a10 Dnajb3 Gm20528 Gm38130 Arl4c 4930434B07Rik Hes6 Gm28382 Gm37036 Hdac4 Kif1a Gm7867 Pask Ppp1r7 Gal3st2c Pdcd1
ENSMUSG00000080345 Slco4c1 Panct2 Macir Gm53038 Gm36969 Rnf152 Gm17634 Serpinb5 ENSMUSG00000080729 Serpinb2 Gm29454 Ralb Epb41l5 ENSMUSG00000090277 Ptpn4 Tmem177 Ddx18 Ubxn4 Cd55 ENSMUSG00000085526 Zp3r C4bp Gm28857 Il19
Slc26a9 Slc45a3 Elk4 Gm15849 Zbed6 Zc3h11a ENSMUSG00000103166 Gm28441 Cyb5r1 Rabif Arl8a Timm17a Lad1 Ascl5 Gm37759 Gm26781 Gm37632 ENSMUSG00000088564 Gm43544 Zbtb41 Aspm B3galt2 Rgs18 Ptgs2os2 Hmcn1
Mir7682 Npl Rnasel C230024C17Rik Gm29291 A830008E24Rik Gm9530 Stx6 Gm37622 Xpr1 Qsox1 Cep350 ENSMUSG00000102833 Tdrd5 ENSMUSG00000103705 Axdnd1 Abl2 Gm38043 Ralgps2 ENSMUSG00000101905 ENSMUSG00000049881 Rasal2 Tnr 4930523C07Rik ENSMUSG00000104111
Gm36975 Gm38329 Snord47 Gm50452 Gm25789 Snord80 Snord78 ENSMUSG00000105780 Gm37634 Tex50 Fasl Gorab Sell F5 Gm16548 ENSMUSG00000103383 Tiprl Adcy10 Gm38210 Rcsd1 Gm16565 Pou2f1 Gm26665 Uck2 ENSMUSG00000102909
Gm37232 Tmco1 Mgst3 Gm37839 Cfap126 Fcer1g Ufc1 Dedd Pfdn2 Nit1 F11r Ly9 Mir7683 ENSMUSG00000059058 Cd84 Dcaf8 Igsf8 Kcnj9 Pigm Tagln2 Gm26077 Ifi213 Ifi211 ENSMUSG00000102603 Or6k3
Or6k2 Fh1 ENSMUSG00000103367 ENSMUSG00000102432 Desi2 ENSMUSG00000103958 ENSMUSG00000104126 Gm24405 ENSMUSG00000096474 Sccpdh Ephx1 Wdr26 ENSMUSG00000054135 ENSMUSG00000081214 Gm17968 Vmn1r1 ENSMUSG00000102234 Gm37542 Taf1a Dusp10 1700056E22Rik Mtarc2 Eprs1 ENSMUSG00000097261 A730004F24Rik
Gm3809 Gm38155 Cenpf ENSMUSG00000097845 Tatdn3 Nsl1 Nenf ENSMUSG00000102246 Nek2 Gm38037 ENSMUSG00000089683 Camk1g Gm37334 Cr1l Cr2 Gm3318 Iyd Gm16148 Cnksr3 Zc3h12d Ust Gm26674 Stxbp5 ENSMUSG00000112146 Stx11
Fuca2 Adat2 Pex3 ENSMUSG00000112494 Gm28289 Gm20125 ENSMUSG00000091367 Abracl Il20ra ENSMUSG00000110958 Raet1e H60b ENSMUSG00000097053 ENSMUSG00000097705 Slc2a12 Gm53002 Gm40614 Med23 ENSMUSG00000111950 Themis Gm22811 Gm18508 Gm26564 ENSMUSG00000097742 Tube1
Fyn Slc16a10 Rpf2 ENSMUSG00000090708 ENSMUSG00000111131 Sesn1 Snx3 Scml4 ENSMUSG00000111171 Qrsl1 Rtn4ip1 ENSMUSG00000075162 Prep Popdc3 Gm15934 Gm35430 Gm48123 Gprc6a Gopc Gm47580 Cep85l Gm47641 Serinc1 LOC100504180 Ranbp2
Septin10 Sowahc Gm53043 Vsir Prf1 Rpl27a-ps1 Gm48077 Gm47257 Ddx50 Sirt1 Nrbf2 Gm49454 Gm32515 ENSMUSG00000112619 Gm29774 Zfp365 Rtkn2 Arid5b Cisd1 Ipmk Gm19074 Gnaz Upb1 Gm48158 Ggt5
Susd2 Gstt3 Gm20441 Gstt2 Smarcb1 Slx9 Krtap12-22 Krtap10-10 Gatd3a ENSMUSG00000112641 ENSMUSG00000112224 Hacl2 Or1i2 2610008E11Rik Spmap2 Rnf126 Ptbp1 E130317F20Rik Cfd Kiss1r R3hdm4 Cnn2 Arhgap45 Atp5f1d Fam174c
Rps15 Mex3d Mbd3 Uqcr11 ENSMUSG00000104429 Rexo1 Sppl2b Lsm7 Lmnb2 Apba3 Mrpl54 Gm16105 Ncln Gna15 BC025920 AU041133 1700028I16Rik Gm47073 Gm38560 Eid3 ENSMUSG00000088270 Gm34184 Fhl4 Tmem263 Prdm4
Ascl4 Timp3 Gm19989 1700113H08Rik Pmch Washc3 Gnptab Slc17a8 Scyl2 1500026H17Rik Bltp3b Ikbip Apaf1 Nedd1 Mir7688 Cradd Mrpl42 Gm33377 ENSMUSG00000096486 Poc1b Gm34921 Cep290 Tmtc3 Gm29685 Osbpl8
Bbs10 Phlda1 Gm28592 Gm20758 Caps2 Gm31267 Tbc1d15 Cnot2 Rab3ip ENSMUSG00000112627 ENSMUSG00000112081 Rap1b ENSMUSG00000112711 Gm33677 Helb Wif1 ENSMUSG00000111926 Tbk1 ENSMUSG00000092841 Xpot Mon2 Slc16a7 Mettl1 Eef1akmt3 Tspan31
A730063M14Rik B4galnt1 Arhgap9 Gm48815 Stat6 Nab2 Tac2 Naca Ptges3 Atp5f1b ENSMUSG00000111947 Baz2a Apof Nabp2 Myl6 Zc3h10 Rpl41 Ikzf4 Gm26876 Suox Cdk2 Pmel Gdf11 Bloc1s1 Or6c2b
Or6c3b Or6c65 Tespa1 Gm31793 ENSMUSG00000082658 Drg1 Rnf185 8430429K09Rik Tcn2 Rnf215 Tbc1d10a Ewsr1 Rhbdd3 Kremen1 Gck Ddx56 Ogdh Zmiz2 Ppia ENSMUSG00000079988 Ccm2 Tbrg4 ENSMUSG00000083075 Gm11998 ENSMUSG00000086584
Plek Cnrip1 Pno1 Dnaaf10 Etaa1 Gm12017 8430419K02Rik Rab1a Slc1a4 Gm12034 Sertad2 ENSMUSG00000084259 B3gnt2 Fam161a Ahsa2 1700030C12Rik Gm47279 Papolg ENSMUSG00000084769 Fancl Vrk2 ENSMUSG00000068314 Cfap36 Mtif2 Eml6
Chac2 Nsg2 Npm1 Ranbp17 ENSMUSG00000085090 Mat2b ENSMUSG00000083017 Thg1l Trim7 Cdk2ap1rt Irgm1 Gm5431 Tgtp2 Ifi47 ENSMUSG00000082116 Or2v2 Or2y10 Rnf130 Tbc1d9b Mrnip Cby3 Mir804 Grm6 Zfp354b Clk4
Msantd5l Nhp2 Trappc2b Gm26061 ENSMUSG00000108218 Skp1 Zcchc10 Kif3a A430108G06Rik Mir7671 Acsl6 Slc36a2 Cnot8 Gm5038 1810065E05Rik Or2av10-ps1 Or2t43 Gm12258 Btnl10 Trim11 2310058D17Rik Gjc2 Or2w25 Flcn Srebf1
Gm12265 Tom1l2 Drc3 Llgl1 Mief2 Mir5100 Rnf112 Mapk7 Cenpv Zfp286 ENSMUSG00000086677 ENSMUSG00000085532 Adprm Sco1 Stx8 Cfap52 Gm12305 Pfas Borcs6 ENSMUSG00000072809 Tmem107 Hes7 9130213A22Rik Alox8 Gucy2e
Chd3 Cyb5d1 Naa38 Kdm6b Mpdu1 Mir1934 Polr2a Chrnb1 Spem3 Gps2 Dlg4 Slc16a13 Bacc1 Med11 Gm40193 Spag7 Pimreg Mybbp1a Spns3 Ankfy1 Itgae Ctns Or3a4 Pafah1b1 Gm24211
Mettl16 Srr Mir132 Mir212 Wdr81 Mir22hg Myo1c Tlcd3a Glod4 Mrm3 Timm22 Cpd Gm10392 Sez6 ENSMUSG00000060727 Rpl23a ENSMUSG00000065676 Supt6 Sdf2 Slc46a1 D11Bhm181e Gm22947 Ccnq Lyrm9 Lgals9
ENSMUSG00000070354 Evi2a Rnf135 C030013C21Rik Rffl Rad51d ENSMUSG00000098995 Pex12 Ccl9 Ccl3 ENSMUSG00000081449 Wfdc21 Heatr6 Acaca Gm37391 ENSMUSG00000088136 Rnft1 Mir21a Vmp1 Ptrh2 Gdpd1 Gm11479 ENSMUSG00000095969 ENSMUSG00000098641 ENSMUSG00000104896
ENSMUSG00000098925 ENSMUSG00000105115 Supt4a Dynll2 ENSMUSG00000108634 Dgkeos Gm525 ENSMUSG00000085798 Hlf Spag9 B230206L02Rik Cacna1g Acsf2 Pdk2 Itga3 Dlx3 Fam117a Gm11521 Skap1 ENSMUSG00000075586 Snx11 ENSMUSG00000087117 Gm11573 ENSMUSG00000084936 Mrpl45
Gm11594 Socs7 Srcin1 ENSMUSG00000085586 ENSMUSG00000093004 Pcgf2 Psmb3 Pip4k2b Lasp1 Gsdma2 Med24 Thra Wipf2 Rara Gjd3 Ccr7 Krt222 Krtap2-20 Krtap4-2 Gm52961 Krtap31-1 Eif1 Gm44544 Hcrt Coasy
Retreg3 Tubg1 Plekhh3 Psme3 Rnd2 ENSMUSG00000065944 Dhx8 ENSMUSG00000085594 Ubtf Bloodlinc Itga2b Fzd2 Gjc1 C1ql1 2410004I01Rik Hexim1 Hexim2 ENSMUSG00000092371 Spata32 Arhgap27 Gosr2 C130046K22Rik Tanc2 ENSMUSG00000080681 Dcaf7
Map3k3 Limd2 ENSMUSG00000075480 Tex2 Smurf2 ENSMUSG00000099125 Bptf Gm11722 C330019F10Rik ENSMUSG00000099630 Gm11696 Kcnj2 Cog1 Mtnap1 Vcf1 Rpl38 Rab37 Nherf1 Fdxr Slc16a5 ENSMUSG00000085651 Jpt1 Tmem94 Erln Galk1
Fbf1 Ubald2 Rhbdf2 Snhg20 ENSMUSG00000088529 Mir6516 Gm16045 ENSMUSG00000054418 Cbx8 Sgsh Slc26a11 Cep131 Slc38a10 Mcrip1 Gm17178 Gps1 Rfng Fasn Sectm1b Gm11792 Foxk2 Gm11866 Fn3k Gm26520 ENSMUSG00000084597
Pfn4 Fam228b Sf3b6 Gm48898 BC106175 Pum2 Gm48088 Msgn1 Mycn Trib2 ENSMUSG00000097580 Iah1 Adam17 Gm49586 Cys1 Id2 Rsad2 Eipr1 Gm48905 Tmem18 Cbll1 Gm29541 Bcap29 Gm25913 4933406C10Rik
ENSMUSG00000113792 Ahr Gm48236 Crppa ENSMUSG00000091007 ENSMUSG00000113092 Lsmem1 Gm17056 Gm47375 Lrrn3 Dnajb9 Mir5627 Pnpla8 Gm47096 Gm2089 Scfd1 Gm47431 1700031P21Rik Akap6 Egln3 Gm10465 Sptssa Eapp Snx6 Srp54c
Gm2446 Insm2 Gemin2 Gm22673 Klhl28 Fkbp3 Gm7868 Pole2 Gm47545 Nemf Atl1 Map4k5 ENSMUSG00000113302 ENSMUSG00000114005 Actr10 Jkamp L3hypdh Pcnx4 Cdc50b Ppp2r5e ENSMUSG00000073000 Gm47218 Max Gm35041 Fut8
Rdh12 Rad51b Zfyve26 ENSMUSG00000111933 Gm48242 Rgs6 Gm22149 ENSMUSG00000104848 ENSMUSG00000102029 Riox1 Gm26571 Acot6 Dnal1 ENSMUSG00000113052 Rnf113a2 Aldh6a1 Lin52 Abcd4 Fcf1 Arel1 Tmed10 Gm47819 Fos Tgfb3 Gm48008
Pomt2 Gm8557 Gm47684 Tshr Cep128 ENSMUSG00000086689 Sel1l Gm40893 Eml5 Foxn3 Gm26839 Efcab11 Tdp1 Gm48381 Cpsf2 Gm25203 ENSMUSG00000098628 Gm45777 Otub2 Serpina10 Serpina4-ps1 Serpina3g Serpina3i Glrx5 ENSMUSG00000113722
Atg2b Gskip Papola 1700013N06Rik ENSMUSG00000083861 ENSMUSG00000082362 ENSMUSG00000090607 Gm15208 Evl Gm16596 Mir453 Mok 4921507G05Rik Gm48631 4930595D18Rik ENSMUSG00000097381 Cdc42bpb Mark3 2810029C07Rik Xrcc3 Akt1 Gpr132 Btbd6 9230104M06Rik Crip2
Tedc1 Ighj4 ENSMUSG00000094164 Ighv5-9 ENSMUSG00000093838 Ighv14-2 Ighv9-2 ENSMUSG00000076688 Ighv1-12 ENSMUSG00000102587 ENSMUSG00000103395 ENSMUSG00000102281 Ighv8-4 ENSMUSG00000094198 ENSMUSG00000106599 Ighv1-76 ENSMUSG00000105123 Ighv1-82 ENSMUSG00000093765 Gm48620 Ncapg2 D430020J02Rik Cdca7l ENSMUSG00000114030 Tasor2
Asb13 Akr1c12 Akr1c21 Gm35413 ENSMUSG00000077971 Pfkp Gm48374 Wdr37 Chrm3 Gm47408 Edaradd Gm30239 Gm18262 Gm48527 Gm18856 A530046M15Rik B230303A05Rik Sugct ENSMUSG00000113432 Gm47660 Trgv7 Sfrp4 Elmo1 Or2ad1 Zscan12
H4c18 Gm11290 H2ac12 ENSMUSG00000104608 H4c9 Gm48356 Vmn1r199 ENSMUSG00000113440 H3c8 ENSMUSG00000105109 H4c4 Gm22452 ENSMUSG00000088030 ENSMUSG00000104997 Hfe H2ac4 H3c2 ENSMUSG00000106203 H4c1 H3c1 Slc17a4 Cmah ENSMUSG00000084788 Gm22013 ENSMUSG00000085603
Gm22358 Dcdc2a ENSMUSG00000082236 E2f3 Uqcrfs1 Gm48073 Serpinb1a ENSMUSG00000113726 Serpinb9c Gm11393 Gm6093 Gm47916 Pxdc1 Gm15908 Prpf4b Eci2 4930529N20Rik Cdyl Gm48706 Gm26395 Gm47675 ENSMUSG00000114329 ENSMUSG00000100022 ENSMUSG00000114732 Snrnp48
ENSMUSG00000114300 Gm47316 Gm35160 Gm48510 Smim13 Gm26877 Gm48571 ENSMUSG00000114585 Tmem170b Gm15810 Gfod1 Rnf182 Gm33115 Jarid2 Mylip Gm47455 5033430I15Rik Atxn1 Fam8a1 Nup153 ENSMUSG00000089131 Dek ENSMUSG00000114681 Mirlet7a-1 ENSMUSG00000093232
Mirlet7f-1 Bicd2 Tes3-ps Secisbp2 Ror2 Sptlc1 Sfxn1 4833439L19Rik Arl10 Gm16250 Rgs14 Grk6 Mir6945 B4galt7 Ubqln1 Kif27 Hnrnpk Rmi1 Tut7 ENSMUSG00000114354 Zfp808 Gm3604 ENSMUSG00000095876 Gm48699 Gm49359
Zfp934 Zfp1008 ENSMUSG00000095020 ENSMUSG00000113473 Fbp1 Gm48812 ENSMUSG00000113257 Ptch1 Gm47387 Prxl2c Slc71a2 Rslcan18 Rsl1 Zfp455 Zfp457 Zfp58 Zfp729b Zfp273 ENSMUSG00000051805 Srd5a1 Nsun2 ENSMUSG00000113790 Clptm1l Cep72 ENSMUSG00000086743
Ell2 ENSMUSG00000114125 ENSMUSG00000081816 Arb2a Nr2f1os ENSMUSG00000114639 Polr3g Mblac2 Rasa1 Msh3 Dhfr A630019I02Rik Gm50469 Iqgap2 Gfm2 Nsa2 Enc1 Gm5086 Ccdc125 Cdk7 Cenph Gm47533 Pik3r1 Gm17160 ENSMUSG00000064455
Gm16416 Gm47851 Adamts6 Lrrc70 Kif2a Ercc8 Ndufaf2 Elovl7 Plpp1 Ccno Isl1 Mrps30 ENSMUSG00000097411 Nnt ENSMUSG00000116207 4833420G17Rik Hmgcs1 Dnase1l3 Rpp14 Kctd6 Rpl21-ps4 Gm48603 ENSMUSG00000084722 Saysd1 Dnajc9
Mrps16 Ndst2 Plau ENSMUSG00000114875 Samd8 Comtd1 Gm37590 4930405A10Rik Rps24 Gm47909 Gm32307 ENSMUSG00000104183 Zcchc24 ENSMUSG00000077081 4933413J09Rik Il17rd Rft1 Sfmbt1 Stimate Nek4 Uqcc5 Nisch Eaf1 Mettl6 ENSMUSG00000057606
Ankrd28 Timm23 Parg Wdfy4 Frmpd2 Gm49024 Gm17940 Gpr15lg Ghitm Sftpa1 Txndc16 Gpr137c Gm48917 Cdkn3 Gm48939 Samd4 ENSMUSG00000115100 Gch1 Wdhd1 Socs4 Gm49150 Gm3534 Tmem260 Gm49519 Gm49038
Or6s1 Gm37504 Trav2 Trav4-1 Trav4-4-dv10 Trav12-4 Trav18 Trav21-dv12 Traj42 Traj41 Traj40 Traj18 Psmb5 Ngdn ENSMUSG00000072492 Psme1 Rnf31 Tm9sf1 Gm49747 Tinf2 Gm49067 Rabggta Ltb4r1 Cbln3 Khnyn
Gm48927 ENSMUSG00000114820 Parp4 Mphosph8 Btf3-ps18 Pspc1 Zmym5 2410022M11Rik Xpo4 Gm48453 ENSMUSG00000090881 ENSMUSG00000072068 Kpna3 Spryd7 Fam124a ENSMUSG00000096402 Ints6 Defb43 Neil2 ENSMUSG00000087652 Mir598 Xkr6 Mir124a-1hg Gm26225 Fzd3
Esco2 Scara3 ENSMUSG00000114396 9930012K11Rik ENSMUSG00000106195 Reep4 Fhip2b Dmtn Gfra2 Mlnr-ps Fndc3a Cysltr2 Gm49165 Gm49164 Esd Lrch1 Lcp1 ENSMUSG00000089733 Slc25a30 Gm48931 Serp2 Gm48968 Epsti1 Gm48959 Gm25133
Klf5 ENSMUSG00000115366 Uchl3 Gm34589 Mir5130 Kctd12 1700087I21Rik ENSMUSG00000093192 Obi1 ENSMUSG00000094275 Ndfip2 Mir6390 Gm6145 Mir17hg Gpr180 ENSMUSG00000077661 Dzip1 1700006F04Rik ENSMUSG00000115408 Dock9 Zic2 2610035F20Rik Tmtc4 AA536875 ENSMUSG00000077737
Prkaa1 Gm2150 Gm49095 Wdr70 Gm49250 Nadk2 Capsl Dnajc21 Gm10389 Rai14 ENSMUSG00000115151 ENSMUSG00000088803 Mtmr12 Cdh10 ENSMUSG00000115298 Gm25711 ENSMUSG00000115840 Retreg1 Marchf6 Cpq Stk3 Osr2 ENSMUSG00000115811 Ankrd46 Ywhaz
Grhl2 Gm16136 ENSMUSG00000080408 Gm15940 Rrm2b ENSMUSG00000115249 Gm49313 ENSMUSG00000115009 Gm49077 Gm18092 Pkhd1l1 Utp23 Enpp2 Taf2 Deptor Zhx1 Gm29394 Atad2 Fbxo32 Gm15943 Gm49356 Trib1 Gm19510 Gm7086 Gm48947
ENSMUSG00000097493 A1bg ENSMUSG00000116498 Gm37947 Tsg101-ps ENSMUSG00000115164 ENSMUSG00000095812 Gm41336 Phf20l1 Zfat ENSMUSG00000093387 Slc45a4 Them6 Gm15945 ENSMUSG00000116120 Scrib ENSMUSG00000115332 Smpd5 Exosc4 Sharpin Maf1 Mroh1 Hsf1 Bop1 Kifc2
Slc33a2 Ift27 Gm49694 Csf2rb Gm26329 Rac2 Triobp Eif3l Gm10863 Tmem184b Csnk1e Ddx17 Sun2 Dnal4 Cbx7 ENSMUSG00000116125 Atf4 Tnrc6b Mchr1 L3mbtl2 Tef Gm17597 Cenpm Wbp2nl Smdt1
Gm29019 Poldip3 Rnu12 ENSMUSG00000116338 Bik Gm46495 Mir6392 Siral2 ENSMUSG00000093261 ENSMUSG00000093394 Alg10 Mir7648 Prickle1 ENSMUSG00000116237 Gm49445 9430014N10Rik Twf1 ENSMUSG00000095169 ENSMUSG00000097643 4833422M21Rik ENSMUSG00000093529 Scaf11 Pced1b Rpap3 Rapgef3
ENSMUSG00000087397 Vdr Asb8 Gm29331 Rnd1 Arf3 Rhebl1 Lmbr1l Dnajc22 Racgap1 Cers5 Larp4 ENSMUSG00000100084 Gm5475 Letmd1 ENSMUSG00000097827 Cela1 I730030J21Rik Slc4a8 Krt86 Eif4b Itgb7 Rarg Gm25141 Copz1
Zfp385a Itga5 Zfp263 Or2c1 Naa60 Gm20695 Slx4 Trap1 ENSMUSG00000084304 Tfap4 Coro7 Dnaja3 Ubald1 Mgrn1 Nudt16l1 Gm16861 Glyr1 Ubn1 Nagpa Pmm2 Tmem186 Carhsp1 Hapstr1 Tvp23a Rmi2
Gm21859 Gm49960 Rsl1d1 2610020C07Rik Gspt1 Mir1945 Shisa9 Rrn3 Ntan1 ENSMUSG00000099314 Mpv17l Pdxdc1 Ifitm7 Nde1 Marf1 Myh11 Gm15868 Abcc1 ENSMUSG00000090808 ENSMUSG00000080704 Mzt2 Cebpd Spidr Gm6438 Mapk1
Ppil2 Sdf2l1 ENSMUSG00000096434 Snap29 Pi4ka Lztr1 Slc25a1 Cdc45 Ufd1 B3gnt5 Klhl24 Dvl3 Gm16618 Eif4g1 Gm46544 Ephb3 Gm49750 Gm16863 Ehhadh ENSMUSG00000116761 Etv5 Gm15651 Ahsg ENSMUSG00000087979 Bcl6
Gm37419 Gm24440 Mir28a Gm32679 Gm49756 Senp5 Pigx Cep19 Pcyt1a Muc20 Fyttd1 Rubcn Zfp148 Muc13 Kalrn Pdia5 Hspbap1 Parp9 Dtx3l Mix23 Csta3 Stfa1 Rabl3 Gtf2e1 Ndufb4
ENSMUSG00000095395 ENSMUSG00000105863 Timmdc1 Tmem39a B4galt4 Zbtb20 Tigit Ccdc191 Qtrt2 Atp6v1a Gtpbp8 Cd200 Gm5406 Gm29686 Cblb ENSMUSG00000095977 Gm49639 Cep97 Rpl24 Gm28037 Adgrg7 Tmem45a Gm15839 Tomm70a Nit2
ENSMUSG00000097876 Tbc1d23 Cmss1 Dcbld2 ENSMUSG00000086827 Or5ac20 Arl13b ENSMUSG00000116574 Zfp654 Cggbp1 Htr1f Gm49631 ENSMUSG00000116643 Usp25 Gm49603 Gm49604 ENSMUSG00000084746 Gm2349 Gabpa Gm23994 Gm49708 Gm49709 ENSMUSG00000093256 Gm15965 Synj1
Ifnar1 Ifngr2 Son Itsn1 Cryzl1 Mrps6 Slc5a3 Gm49711 Rcan1 1700029J03Rik Cbr1b Cbr3 ENSMUSG00000097768 Morc3 ENSMUSG00000116927 Ripply3 ENSMUSG00000116822 Gm49643 Ets2 1600002D24Rik Gm15340 Gm49928 Lca5l Bace2 Mx1
Mir6964 Zbtb21 B230307C23Rik ENSMUSG00000097874 ENSMUSG00000116838 Arid1b ENSMUSG00000077789 Sytl3 ENSMUSG00000023809 Tagap Mpc1 Pde10a ENSMUSG00000117015 Agpat4 Mas1 Gm26130 Tcte2 Gm49936 Prdm9 BC002059 ENSMUSG00000092799 Mirlet7e Has1 Vmn2r-ps115 Vmn1r-ps139
Gm50433 Zfp948 Zfp983 ENSMUSG00000117070 Zfp760 Zfp229 Gm7773 Gm53023 Prss41 ENSMUSG00000117488 Sbpl Gm50070 Eci1 Pkd1 Rps2 Snora64 Snora78 ENSMUSG00000090101 Spsb3 Nubp2 Jpt2 Ift140 Cramp1 Clcn7 Unkl
Sstr5 Sox8 Cerox1 Lmf1 Wdr24 Jmjd8 Stub1 Mcrip2 Mettl26 Nme4 Gm17218 Kifc5b Lemd2 Hmga1 Gm49774 Nudt3 Rps10 Pacsin1 Gm49803 Def6 Fance Gm49839 Fkbp5 Gm23887 Srsf3
Gm16196 ENSMUSG00000117007 Cdkn1a ENSMUSG00000117050 ENSMUSG00000117575 Gm26885 Zfand3 Gm50019 Gm50250 Glo1 Gm50242 Tff1 Tmprss3 Pde9a Pknox1 Gm50108 Sik1 Hsf2bp Rrp1b Pdxk-ps Brd4 Gm26549 Akap8l Rasal3 Cyp4f41-ps
Zfp472 Zfp101 Adamts10 Marchf2 Daxx BC051226 Tapbp ENSMUSG00000092512 H2-Oa Gm50335 Rnf5 Ppt2 Gm20460 Tnxb Zbtb12 C2 1110038B12Rik Gm25744 Msh5 Ly6g6f D17H6S53E Gm20522 Bag6 Ncr3-ps Atp6v1g2
H2-Q3 H2-Q10 Vars2 Nrm H2-T22 Gm6034 H2-T27 Gm8810 ENSMUSG00000073405 BC023719 ENSMUSG00000101932 ENSMUSG00000092612 Gm29402 Trim26 Polr1has Polr1h Or10al3 Gm49854 Tnfrsf21 Gm25783 Spats1 F630040K05Rik Vegfa Rsph9 Polr1c
Yipf3 Srf Cnpy3 Ptcra Tbcc ENSMUSG00000089208 Mrps10 ENSMUSG00000096361 Gm25201 Gm15556 Treml2 Tspo2 ENSMUSG00000117198 Plcl2 C330011F03Rik Zfp959 Chaf1a Ubxn6 Mir7b A230051N06Rik Tnfsf9 Gm11110 Gm4512 Gm49859 Pja2
Washc1 Ddx11 ENSMUSG00000117193 ENSMUSG00000073374 Emilin2 Gm38220 Gm22858 Snord53 Ehd3 Memo1 Yipf4 Birc6 Ltbp1 Gm49869 Gm37555 Gm49985 ENSMUSG00000117415 ENSMUSG00000117375 Thumpd2 C430042M11Rik ENSMUSG00000117393 Ppm1b 1110020A21Rik Prkce Pigf
